# hsa-miR-301a-3p (part 2 of 2)

Organism: Homo sapiens
Source: DIANA-TarBase v9

Targets supported by HITS-CLIP, continued:
ZNF697, ZNF704, ZNF708, ZNF74, ZNF770, ZNF774, ZNF778, ZNF780A, ZNF780B, ZNF793, ZNF8, ZNF839, ZNF84, ZNF853, ZNF862, ZNHIT1, ZNRF1, ZSCAN25, ZSWIM6, ZUP1

Targets supported by HITS-CLIP, Luciferase Reporter Assay, PAR-CLIP, Western Blot, qPCR (3):
- PTEN (phosphatase and tensin homolog)
- FOXF2 (forkhead box F2)
- SMAD4 (SMAD family member 4)

Targets supported by HITS-CLIP, Luciferase Reporter Assay, Western Blot, qPCR (1):
- SERPINE1 (serpin family E member 1)

Targets supported by HITS-CLIP, PAR-CLIP (1103):
ABCA1, ABCE1, ABCF2, ABHD4, ABI1, ACACA, ACBD3, ACSL1, ACTR2, ACVR1C, ACVR2A, ACVR2B, ADAM10, ADAM22, ADCY1, ADGRA3, ADH5, ADIPOR2, ADNP, AFF1, AFG3L2, AGFG1, AGL, AGO1, AGO2,
AGPAT3, ALS2, AMD1, ANAPC16, ANAPC7, ANGEL2, ANKRD11, ANKRD12, ANKRD13C, ANKRD17, ANKRD28, AP1G1, AP3B1, APBB2, APC, API5, APMAP, AR, ARCN1, ARF1, ARF6, ARFGAP1, ARFGEF3, ARHGAP1, ARHGAP29,
ARHGAP35, ARHGEF12, ARHGEF26, ARHGEF3, ARK2N, ARL5B, ARL6IP1, ARMC10, ARMCX2, ARPC1A, ASAP2, ASCC2, ASH1L, ASNS, ASPM, ASXL2, ATF1, ATG101, ATG9A, ATIC, ATL2, ATP11B, ATP2A2, ATP2B1, ATP5MK,
ATP6V1B2, ATP6V1C1, ATR, ATRN, ATXN1, ATXN1L, ATXN3, ATXN7L1, AXL, B4GALT5, BAG5, BAG6, BAHD1, BAZ1A, BAZ2A, BBS2, BBX, BCAT1, BCL2, BCL7A, BCL7B, BCL9L, BLTP1, BLTP2, BMI1,
BPNT2, BRI3BP, BROX, BRWD3, BTAF1, BTBD3, BTBD7, BTF3L4, BUB3, C11orf24, C11orf96, C5orf24, C6orf120, C6orf62, CABIN1, CALM1, CAMTA2, CANX, CAPRIN2, CBX6, CBY1, CCAR1, CCDC126, CCDC71L, CCDC93,
CCN2, CCND1, CCND2, CCND3, CCSAP, CCSER2, CCT5, CCT6A, CCT7, CD276, CD44, CDC16, CDC23, CDC42BPA, CDC50A, CDC5L, CDH7, CDK12, CDK19, CDK5R1, CDK6, CDKAL1, CDKN1A, CDV3, CELF1,
CELF2, CEMIP2, CENPF, CENPO, CEP295, CFL2, CHD1, CHD5, CHD9, CHERP, CHIC1, CHML, CHMP3, CIP2A, CIT, CKAP2, CLCN3, CLCN5, CLIC4, CLIP4, CLOCK, CLPB, CLTC, CLU, CMTR2,
CMYA5, CNIH1, CNIH4, CNNM4, CNOT1, CNOT6, CNOT9, COPA, COPS2, COPS4, COX10, COX5B, CPEB4, CPNE2, CPNE3, CPSF6, CREB1, CREBL2, CRNKL1, CRY1, CRY2, CSDE1, CSF1, CSNK1A1, CSNK1G1,
CTSA, CUL5, CYLD, DAG1, DCAF6, DCAF8, DCBLD2, DCTN4, DCTN5, DCUN1D3, DCUN1D4, DDHD1, DDI2, DDR2, DDX17, DDX5, DDX6, DEDD, DEGS1, DEPDC1, DGKG, DHX33, DHX8, DICER1, DISP1,
DLG5, DNAJC15, DNAJC24, DNM2, DOCK6, DOP1A, DPP8, DSEL, DSG2, DTNBP1, DTWD1, DUSP7, DYNC1H1, DYRK2, E2F2, EID1, EIF2AK1, EIF2S1, EIF3F, EIF4E2, EIF5B, ELK4, ELL2, ELMO1, ELOVL5,
ELP4, EMP2, ENAH, ENPP4, ENPP5, ENSG00000254692, ENSG00000270299, ENSG00000286235, EP300, EPC1, EPC2, EPDR1, EPHB4, EPHX1, EPRS1, ERAP1, ERBIN, ERCC4, ERCC6, ERO1A, ESR1, ETNK1, ETV3, ETV5, FAM135A,
FAM13B, FAM199X, FAM20B, FAM219B, FAM222B, FAM53B, FAM91A1, FANCA, FBXL20, FBXL5, FBXO10, FBXO11, FBXO28, FBXO33, FBXW11, FBXW2, FCHSD2, FEM1B, FEM1C, FKBP9, FKTN, FLOT1, FLVCR1, FMNL2, FMR1,
FN1, FNBP1, FNBP1L, FNDC3A, FOXO1, FOXP1, FRG1, FRK, FRMD4A, FRS2, FRYL, FSTL5, FUBP3, FYCO1, FZD3, FZD6, G3BP2, GABPB1, GABRA4, GALNT13, GAN, GANAB, GAREM1, GART, GATAD2B,
GBF1, GDF15, GFPT1, GGA1, GGNBP2, GLCCI1, GLCE, GLE1, GLRA3, GMFB, GNAI2, GNE, GNPNAT1, GNPTAB, GOPC, GORASP2, GPATCH8, GPBP1, GPCPD1, GPR107, GRB10, GRK3, GRSF1, GSK3B, GTF2A1,
GTF2H1, GTF3C3, GTF3C4, GTPBP10, GXYLT1, HABP4, HACE1, HADHB, HAPSTR1, HBP1, HCCS, HCFC2, HDAC1, HEATR1, HECA, HECTD1, HELZ, HERC1, HGH1, HIPK1, HIPK2, HIPK3, HIVEP1, HNRNPC, HNRNPH2,
HNRNPL, HNRNPLL, HOXA5, HOXC8, HTR2C, HUWE1, HYCC2, HYOU1, IER3IP1, IFRD2, IFT140, IFT22, IGSF3, IL12A, IL13RA1, IL6ST, ILF3, IMPDH1, ING2, INHBB, INO80D, INPP4A, INPP5K, INSIG1, INTS2,
IPMK, IRAK1, IREB2, IRF2BPL, IRS1, ITGA5, ITGAV, ITM2B, ITPK1, ITPR1, ITPRID2, ITSN2, IVNS1ABP, JADE1, JAGN1, JARID2, JDP2, JMY, JTB, KANSL1, KAT2B, KATNAL1, KBTBD2, KCMF1, KCNQ2,
KCTD13, KCTD20, KDM2A, KDM2B, KDM5B, KIAA0232, KIAA1191, KIF13A, KIF2C, KIFAP3, KLF10, KLF3, KLF7, KLHL15, KLHL3, KLHL36, KMT2A, KMT2D, KNL1, KPNA1, KPNB1, LAPTM4A, LARGE1, LARP4, LARS1,
LATS1, LBR, LCLAT1, LCOR, LCORL, LDAF1, LDLR, LDLRAD3, LDLRAD4, LEPROT, LHFPL2, LIFR, LIMA1, LIPA, LIX1L, LMBR1L, LMBRD1, LMNB1, LMNB2, LMTK2, LNPEP, LOC128125822, LONRF3, LPGAT1, LPP,
LRCH3, LRIG1, LRP1, LRP6, LRPPRC, LRRC58, LRRC59, LRRC8B, LRRFIP1, LSM11, LSM14A, LSM8, LY6K, MACROH2A1, MAFB, MAML3, MAP1B, MAP2K7, MAP3K1, MAP3K12, MAP4, MAPK1, MAPK8, MARCHF1, MARCHF5,
MARCHF7, MAT2B, MB21D2, MBNL1, MBNL3, MBOAT7, MCM3, MDM2, MDM4, MED12, MED13, MED13L, MED17, MED23, MEF2A, MEST, MET, METTL14, MGA, MICU1, MID1IP1, MIER1, MIER3, MIGA1, MIGA2,
MKNK2, MLEC, MMAA, MOCS3, MON1B, MORF4L1, MOSPD2, MPRIP, MPZL2, MREG, MRGBP, MRPL30, MRPL42, MSMO1, MTBP, MTCL2, MTF2, MTLN, MTMR1, MTMR4, MTPN, MTRFR, MTURN, MYB, MYCBP2,
MYO1D, MYO9A, MZT1, N4BP2L2, NAA15, NAA25, NAA30, NAA50, NACC2, NAPB, NARS1, NAT10, NBEAL2, NCAPG, NCK1, NCKAP1, NCOA2, NCOA3, NCOA4, NDST1, NDUFA7, NDUFS1, NEMP1, NEURL1B, NF1,
NF2, NFATC2IP, NFIC, NFYA, NHLRC2, NIN, NISCH, NME6, NMT1, NOB1, NOTCH4, NPEPL1, NPEPPS, NPTN, NR1D2, NR2C2, NR2F2, NRBP1, NRIP1, NSD1, NSD2, NSD3, NUB1, NUCKS1, NUDT3,
NUFIP2, NUP107, NUP153, NUP50, NUP98, OBI1, OCRL, OGA, OGFRL1, OS9, OSGIN2, OSMR, OTUD1, OTULIN, PAFAH1B1, PAFAH1B3, PAK2, PALLD, PALS1, PAN3, PANK3, PANK4, PAPOLA, PARVA, PBK,
PCDHA10, PCDHA5, PCDHB4, PCGF5, PCM1, PCNA, PCNX1, PCYOX1, PDCD4, PDE4B, PDE7A, PDE8A, PDGFRA, PDIK1L, PDK3, PDZD8, PEA15, PEAK1, PEG10, PELI1, PEX13, PEX2, PFKFB3, PGAP1, PGGT1B,
PGM2L1, PGRMC2, PHACTR4, PHC3, PHF12, PHF14, PHF23, PHLPP2, PHTF2, PI4KB, PIAS4, PIGA, PIK3CB, PIKFYVE, PIP4P1, PIP4P2, PKD2, PLAG1, PLEC, PLEKHA2, PLEKHF2, PLOD2, PMEPA1, PMPCB, PNISR,
PNRC1, POC1B-GALNT4, POGK, POGZ, POLR1F, POLR2B, POMT2, PON2, POP7, POU2F1, PPIG, PPM1A, PPM1G, PPP1CB, PPP1R10, PPP1R14A, PPP1R21, PPP2CB, PPP3CA, PPP6C, PPTC7, PRDX3, PRKAA1, PRKAB2, PRKACB,
PRKAR1A, PRKD3, PRKDC, PRPF3, PRPF8, PRR14L, PRSS8, PSEN1, PSMD1, PSMD10, PSME4, PTDSS1, PTER, PTGFRN, PTGS2, PTPN1, PTPN11, PTPN14, PTPN4, PTPRF, PTPRJ, PUM2, PURB, PWP1, PXK,
PXN, PYGB, PYURF, QSER1, QSOX1, RAB11FIP2, RAB30, RAB34, RAB3IP, RAB5A, RAB5B, RABGAP1, RAC1, RAD23B, RAI1, RALGPS2, RAN, RANBP6, RANBP9, RAP1A, RAP1B, RASSF3, RBM12, RBM25, RBM26,
RBM33, RBM38, RBM47, RBM8A, RBSN, RC3H1, RC3H2, RCHY1, RCOR1, RDH11, RECK, RECQL, REL, RELN, REV3L, RFWD3, RFX7, RHNO1, RHOBTB1, RHOBTB2, RICTOR, RIF1, RIMBP2, RMC1, RNF10,
RNF103, RNF11, RNF19A, RNF41, RNF44, RO60, ROGDI, RPAP1, RPL14, RPN1, RPRD2, RPS6KA5, RRAGD, RREB1, RRM1, RSBN1, RSPRY1, RTCA, RTF2, RUNX3, RXYLT1, RYBP, S1PR2, SACM1L, SALL4,
SAMD4A, SAMD8, SAR1B, SBF2, SBNO1, SCD, SCO1, SCRN3, SDC4, SDHC, SEC16A, SEC22A, SEC23B, SEC23IP, SEC24C, SEL1L, SEL1L3, SELENON, SELENOT, SEMA4G, SERINC1, SESN1, SESN2, SESTD1, SETBP1,
SETD4, SETD5, SF1, SFMBT1, SFXN1, SGMS1, SGMS2, SGPP1, SHANK2, SHOC2, SIN3A, SIX4, SKA2, SKI, SKIC8, SKIDA1, SLAIN2, SLC11A2, SLC12A7, SLC25A25, SLC25A3, SLC25A32, SLC25A44, SLC27A1, SLC2A1,
SLC38A1, SLC38A2, SLC39A6, SLC44A1, SLC44A2, SLC45A4, SLC4A7, SLC71A1, SLC7A11, SLF1, SLF2, SLMAP, SMAD5, SMARCA2, SMARCA5, SMARCD2, SMC4, SMCR8, SMG1, SNN, SNRNP200, SNRNP48, SOAT1, SON, SORL1,
SOX4, SP1, SPEN, SPIN1, SPIN4, SPOPL, SPTBN1, SPTY2D1, SRCAP, SRGAP1, SRPRA, SRPRB, SRSF1, SRSF10, SRSF7, SRSF8, SSU72, SSX2IP, STARD7, STAT3, STAU1, STAU2, STK4, STT3B, STX12,
STX6, STXBP5L, SUGT1, SUMO1, SUZ12, SVIL, SYBU, SYNE1, SYNGAP1, SYT1, SYT11, SYT14, SYT4, SYT7, TAF1, TAF1B, TAF2, TAF5L, TANC1, TANC2, TAOK1, TAOK3, TAPT1, TARDBP, TBC1D23,
TBC1D25, TBCEL, TBCK, TBL1XR1, TBP, TEAD1, TENT5B, TES, TESK2, TET2, TEX2, TFB1M, TFEB, TGFB2, TGFBR1, TGFBRAP1, TGIF1, TGOLN2, THAP4, THOP1, THUMPD3, TIMM21, TIMM23, TIMM50, TLK1,
TLN1, TM2D1, TM2D2, TM9SF2, TMED10, TMED4, TMED8, TMEM127, TMEM135, TMEM167A, TMEM170A, TMEM170B, TMEM179B, TMEM184C, TMEM50B, TMOD3, TMPO, TMPPE, TMSB4X, TNFRSF21, TNKS2, TNRC18, TNRC6B, TOB2, TOP2A,
TOR1A, TP53, TP53INP1, TPRG1L, TRAF7, TRAP1, TRAPPC4, TRERF1, TRIM23, TRIM28, TRIO, TRIP13, TRMT13, TRPS1, TRUB1, TSC22D1, TSC22D2, TTC17, TUBB, TUBB4B, TULP4, TUT4, TWF1, TXNIP, TXNRD1,
U2SURP, UBA6, UBE2A, UBE2D1, UBE2G1, UBE2N, UBE2V2, UBE2W, UBE2Z, UBE4A, UBN1, UBQLN1, UBR3, UBR4, UFL1, UHMK1, ULK2, UPF1, UQCRC1, URB1, URB2, USP12, USP14, USP22, USP25,
USP31, USP33, USP34, USP38, USP42, USP9X, UVRAG, VANGL1, VCPIP1, VEZF1, VHL, VMP1, VPS13D, VPS35, VPS37A, VPS50, VTI1A, WASL, WBP1, WDR19, WDR20, WDR26, WDR47, WEE1, WIPF2,
WNK2, WRN, WSB1, XPO4, XPO5, XRCC5, YIPF1, YIPF4, YTHDC1, YTHDF3, YWHAE, YY1, ZBED3, ZBTB18, ZBTB20, ZBTB33, ZC3H12C, ZC3HAV1L, ZDHHC7, ZEB2, ZFAND5, ZFC3H1, ZFP36L2, ZFP91, ZFR,
ZFX, ZIC5, ZNF12, ZNF134, ZNF148, ZNF207, ZNF224, ZNF24, ZNF281, ZNF282, ZNF367, ZNF45, ZNF486, ZNF507, ZNF532, ZNF567, ZNF594, ZNF609, ZNF654, ZNF655, ZNF678, ZNF721, ZNF766, ZNF805, ZNF827,
ZNHIT6, ZRANB1, ZYX

Targets supported by HITS-CLIP, PAR-CLIP, qCLASH (36):
- CCNB1 (cyclin B1)
- KMT2C (lysine methyltransferase 2C)
- SFT2D2 (SFT2 domain containing 2)
- HMGA2 (high mobility group AT-hook 2)
- F3 (coagulation factor III, tissue factor)
- LMLN (leishmanolysin like peptidase)
- NABP1 (nucleic acid binding protein 1)
- XRN1 (5'-3' exoribonuclease 1)
- MT-CO2 (mitochondrially encoded cytochrome c oxidase II)
- DST (dystonin)
- EREG (epiregulin)
- TMED7 (transmembrane p24 trafficking protein 7)
- TRIB1 (tribbles pseudokinase 1)
- CPEB2 (cytoplasmic polyadenylation element binding protein 2)
- TMED5 (transmembrane p24 trafficking protein 5)
- HIF1A (hypoxia inducible factor 1 subunit alpha)
- FLNA (filamin A)
- SECISBP2L (SECIS binding protein 2 like)
- UBE3C (ubiquitin protein ligase E3C)
- PURA (purine rich element binding protein A)
- FOSL1 (FOS like 1, AP-1 transcription factor subunit)
- WNK1 (WNK lysine deficient protein kinase 1)
- MYBL1 (MYB proto-oncogene like 1)
- BIRC6 (baculoviral IAP repeat containing 6)
- HSPA8 (heat shock protein family A (Hsp70) member 8)
- SLC35F5 (solute carrier family 35 member F5)
- SNX13 (sorting nexin 13)
- PHAF1 (phagophore assembly factor 1)
- SPTSSA (serine palmitoyltransferase small subunit A)
- PSAP (prosaposin)
- CDK16 (cyclin dependent kinase 16)
- FOSL2 (FOS like 2, AP-1 transcription factor subunit)
- CAND1 (cullin associated and neddylation dissociated 1)
- SETD2 (SET domain containing 2, histone lysine methyltransferase)
- RNF139 (ring finger protein 139)
- AGO3 (argonaute RISC catalytic component 3)

Targets supported by HITS-CLIP, PAR-CLIP, qPCR (1):
ITGB8

Targets supported by HITS-CLIP, qCLASH (17):
- ANKRD33B (ankyrin repeat domain 33B)
- APPBP2 (amyloid beta precursor protein binding protein 2)
- BTBD1 (BTB domain containing 1)
- CA12 (carbonic anhydrase 12)
- CDC123 (cell division cycle 123)
- COPB1 (coat protein complex I subunit beta 1)
- EIF2S2 (eukaryotic translation initiation factor 2 subunit beta)
- ENSG00000167774
- FUBP1 (far upstream element binding protein 1)
- GPHN (gephyrin)
- HMGB2 (high mobility group box 2)
- MCTP1 (multiple C2 and transmembrane domain containing 1)
- PICALM (phosphatidylinositol binding clathrin assembly protein)
- PTPRG (protein tyrosine phosphatase receptor type G)
- SNX30 (sorting nexin family member 30)
- TGFBR2 (transforming growth factor beta receptor 2)
- ZNF292 (zinc finger protein 292)

Targets supported by Luciferase Reporter Assay, Western Blot, qPCR (1):
- BBC3 (BCL2 binding component 3)

Targets supported by Luciferase Reporter Assay, qPCR (1):
- COL2A1 (collagen type II alpha 1 chain)

Targets supported by PAR-CLIP (1059):
AAR2, ABCA12, ABCA13, ABCA2, ABCB7, ABCG1, ABHD17B, ABHD18, ABHD5, ACADSB, ACBD5, ACD, ACKR3, ACTB, ACTMAP, ACTR8, ACVR1, ADAM15, ADAMTS5, ADGRG1, ADGRL1, ADIPOR1, ADNP2, ADSS2, AHNAK,
AK2, AK5, AKAP17A, AKR1B1, AKT1, AKT2, ALAS1, ALDH18A1, ALDH3A2, ALG11, ALG2, ALG5, ALKBH5, ALPK3, ALYREF, AMMECR1, ANAPC5, ANK3, ANKEF1, ANKHD1-EIF4EBP3, ANKS6, ANO3, ANO6, ANP32E, AP1B1,
AP1G2, AP1S1, AP1S3, AP2B1, AP2M1, AP3M1, APIP, ARFIP2, ARHGAP21, ARHGDIA, ARHGEF17, ARHGEF18, ARHGEF5, ARID1A, ARIH2, ARL17B, ARL2BP, ARL4A, ARL4D, ARPP19, ARRDC3, ARSD, ASAP1, ASB1, ASB13,
ASB7, ATAD2, ATF6, ATF7, ATF7-NPFF, ATG3, ATG4D, ATG5, ATOSB, ATP13A1, ATP1B1, ATP5F1B, ATP5MC3, ATP5PD, ATP6V1D, ATP6V1E1, ATP9A, AUH, AVL9, AZI2, B4GALNT1, B4GALNT3, B4GALT2, BABAM2, BARD1,
BCL2L11, BCL9, BCOR, BCORL1, BEND3, BICD1, BIVM-ERCC5, BLCAP, BLOC1S5, BLZF1, BNIP2, BRD4, BRI3, BRWD1, BSN, BTF3, BTG2, BTLA, BTN2A1, BTN2A2, C11orf58, C12orf75, C1GALT1, C1orf74, C1RL,
C2orf69, C4orf33, C4orf46, C8orf76, C8orf88, C9orf78, CAD, CAMK2D, CAMKK2, CAMSAP1, CAPN15, CAPN2, CAPNS1, CAPRIN1, CAPZB, CASP8AP2, CAST, CAV2, CBFB, CBLL1, CBX2, CCDC150, CCDC28A, CCDC28B, CCDC66,
CCN1, CCNB2, CCNE2, CCNF, CCNG2, CCNT1, CCR5, CCT8, CD226, CD274, CD69, CD80, CD83, CDC42BPB, CDCA3, CDCP1, CDK13, CDK17, CDKN2C, CEBPZOS, CENPH, CENPN, CENPV, CEP15, CERT1,
CFAP410, CFAP418, CGGBP1, CHD8, CHEK2, CHMP1B, CHMP5, CHMP7, CHTF8, CHUK, CIAO2B, CIPC, CIZ1, CKLF, CLDN7, CLDND1, CLUH, CMC2, CNOT4, CNTROB, COA1, COG1, COL19A1, COL6A1, COL6A2,
CORO7, COX20, COX5A, CPED1, CPM, CREBBP, CRK, CSNK1D, CTCF, CTDSPL, CTNNA1, CTNND1, CUX1, CYB561A3, CYP2U1, CYP51A1, CYREN, DAP3, DARS2, DBF4, DBN1, DCAF13, DCAF15, DCAF7, DCLRE1B,
DCP1A, DCTN1, DDOST, DDX21, DDX23, DDX3X, DDX50, DENND2D, DENND4B, DENND5B, DGKA, DHCR24, DHRS2, DIMT1, DIPK2A, DIXDC1, DLG1, DNA2, DNAJA2, DNAJB11, DNAJB4, DNAJB9, DNAJC10, DNAJC11, DNPEP,
DOK4, DONSON, DOT1L, DPAGT1, DPP9, DSC2, DSC3, DSE, DUS1L, DUSP28, DYNC1LI1, DYRK1A, EAF1, ECHDC1, EDARADD, EDRF1, EEA1, EED, EEF1A2, EEF1D, EFHD2, EFTUD2, EHBP1, EHBP1L1, EHF,
EIF1AX, EIF2AK2, EIF2AK3, EIF2AK4, EIF3D, EIF3E, EIF4A1, EIF4A2, EIF4G3, EIF4H, EMB, EMC6, EMSY, ENO1, ENO2, ENSG00000198211, ENTPD5, EOGT, EPG5, EPS8, EPS8L2, ERGIC3, ERLIN1, ESCO1, ESS2,
ESYT1, ETFBKMT, ETFRF1, ETHE1, EXD1, EXD2, EXOC6, EXOC7, EXPH5, EXT1, F8A1, FAM117A, FAM120AOS, FAM120B, FAM161A, FAM168A, FAM241A, FAM43A, FAM50B, FANCC, FARP1, FASTKD4, FASTKD5, FAT1, FBXL12,
FBXL19, FBXL3, FBXL4, FBXO30, FBXO32, FBXO41, FBXO7, FBXO8, FECH, FGF2, FHIP1A, FHIP2A, FIP1L1, FIRRM, FLNB, FLNC, FNIP1, FOXJ3, FOXM1, FYN, FYRD1, FZD2, FZD5, FZD7, G6PD,
GALNT18, GALT, GAS6, GBP2, GCC1, GCLM, GCN1, GDI2, GEMIN4, GGA3, GGH, GINS1, GLRX5, GMIP, GMPS, GNB2, GNPDA1, GOLT1B, GOT1L1, GPR156, GPR174, GPR27, GPRC5A, GPRIN3, GRAMD4,
GRIN2D, GRIP1, GRXCR2, GTF3C2, GUCY1A1, H2AZ2, HADHA, HAUS3, HBS1L, HDAC3, HDAC4, HDAC8, HELZ2, HES1, HGF, HIBCH, HIF1AN, HM13, HSD17B12, HSP90AB1, HSP90B1, HYCC1, ICAM1, ICMT, ID2,
IDE, IFNAR2, IFT57, IFT80, IGFBP3, IL10RB, IL17RD, IL6, IL7, ILRUN, IMPDH2, ING5, INHBA, INO80, IP6K1, IP6K2, IPO4, IRF1, IRF4, IRF8, ITFG2, ITGB5, ITPA, ITPKC, JADE2,
JADE3, JAG2, JAK1, JPT1, JRK, JUND, JUP, KANK2, KAZN, KBTBD8, KCNB1, KCNH5, KCNQ5, KCTD10, KCTD15, KCTD21, KDELR2, KDM5C, KDM6A, KIAA0319L, KIF23, KLC1, KLF11, KLF13, KLF6,
KLHDC7A, KLHL11, KLHL12, KLHL21, KLHL28, KLHL42, KLLN, KMT2E, KPNA4, KREMEN1, KRT18, KRT19, L1CAM, L3MBTL3, LAMB2, LAMB3, LAMC1, LANCL1, LAPTM4B, LARS2, LASP1, LATS2, LENG8, LEPROTL1, LGMN,
LIMCH1, LIMD1, LIN9, LLGL2, LMAN1, LMO3, LMO4, LOC112694756, LOC128125816, LRP10, LRP5, LRRC47, LRRN1, LSM2, LUC7L2, LY6G5B, LYPLA1, LYRM4, MAD2L1, MAFK, MAIP1, MAL2, MANBAL, MANF, MAP3K2,
MAP3K20, MAP4K1, MAPKAP1, MARCHF9, MARF1, MAZ, MBD1, MCL1, MCM4, MCM7, MCOLN2, MCRIP2, ME1, MECP2, MED1, MEIS2, MEMO1, METTL8, MEX3C, MFHAS1, MFN2, MFSD11, MGAT5, MGRN1, MIMS1,
MIOS, MIS18BP1, MITF, MKI67, MKLN1, MKRN1, MMGT1, MNX1, MOB1B, MOSMO, MPHOSPH9, MRFAP1, MRM1, MRPL16, MRPL17, MRPL35, MRPS18B, MRPS25, MRRF, MS4A1, MSC, MT1E, MTARC1, MTFR2, MTHFD2,
MTOR, MTRF1, MUC5B, MVK, MX2, MXD1, MYCBP, MYH9, MYLIP, MYO9B, MYRF, NAA10, NABP2, NAP1L2, NBR1, NCAM2, NCAPG2, NCAPH2, NDC80, NDFIP1, NDUFAF6, NECTIN1, NET1, NFIA, NFIB,
NFS1, NIM1K, NIP7, NIPSNAP3A, NKAPD1, NKIRAS2, NKTR, NMUR2, NR1D1, NR4A2, NRARP, NRAS, NSDHL, NTSR1, NUDCD1, NUDCD3, NUDT12, NUF2, NUP133, NUP35, NUP58, NUS1, NUTF2, OCLN, OSBPL9,
OTUB1, OTUD4, P2RY1, PA2G4, PAFAH1B2, PAICS, PALB2, PAN2, PARP1, PARP4, PATL1, PCBP2, PCBP4, PCLAF, PCMT1, PCNX4, PDCD11, PDCD5, PDE4D, PDE4DIP, PDIA3, PDPR, PEDS1, PER1, PEX26,
PFDN4, PFKM, PFN1, PFN2, PGBD1, PGK1, PGM1, PHF6, PHKA1, PHLDA3, PIBF1, PIEZO1, PIGT, PIGW, PIH1D1, PIK3C2A, PITX1, PKD1, PKM, PLA2G12A, PLA2G4A, PLCG1, PLCXD1, PLD2, PLEKHA8,
PLEKHN1, PLLP, PLPBP, PLPP3, PLXNA1, PLXNB2, PLXNC1, PNKD, PNPLA6, POLE4, POLR1C, POMP, POMT1, POP1, PPIF, PPL, PPP1R12B, PPP2CA, PPP2R1A, PPP2R2A, PPP2R5A, PPP3CC, PPP3R1, PPP4R3B, PPP6R1,
PPRC1, PRAME, PRELID3A, PREP, PRICKLE2, PRKX, PRMT5, PRPS1, PRR5-ARHGAP8, PRRG4, PSMA3, PSMB2, PSMB4, PSMB5, PSMB6, PSMC3, PSMD6, PTCH1, PTGES2, PTGES3, PXMP4, PXYLP1, PYCR1, RAB10, RAB11FIP5,
RAB14, RAB18, RAB1A, RAB23, RAB3B, RAB7A, RAB8A, RABGAP1L, RAD1, RAD51C, RAP1GAP, RAP1GAP2, RAPGEF1, RB1CC1, RBBP8, RBM14, RBM27, RBPJ, RBX1, RELA, REST, RFC2, RFTN1, RFX1, RGL1,
RGP1, RHOV, RIC1, RMI2, RMP24, RNASEH1, RND3, RNF111, RNF168, RNF24, RNF38, RNH1, RNPEPL1, RP1, RPL15, RPL22, RPL23A, RPL28, RPL3, RPN2, RPRD1A, RPRD1B, RPS11, RPS15A, RPS19,
RRP36, RRP9, RSU1, RTN4, RTN4R, RTRAF, RUFY2, RUNX1, RXFP1, RXFP2, RXRA, S100PBP, SACK1D, SACS, SALL2, SALL3, SAMD5, SAMD9L, SART3, SATB2, SBF1, SCAF11, SCIMP, SCLT1, SCRIB,
SCYL1, SDF4, SDHB, SEC24B, SEC61B, SEC63, SELENOK, SEMA3A, SEMA4D, SEMA6B, SENP2, SEPTIN6, SERBP1, SERTAD2, SETD1A, SETD1B, SETD7, SF3B2, SF3B3, SH2B3, SH3GL2, SH3GLB1, SHISA5, SHKBP1, SKIC3,
SLAMF1, SLC10A3, SLC16A6, SLC24A2, SLC24A4, SLC25A19, SLC25A38, SLC30A7, SLC30A8, SLC35E1, SLC37A1, SLC38A12, SLC39A11, SLC46A1, SLC52A2, SLC6A11, SLC75A1, SLC7A1, SLIRP, SMARCA1, SMG8, SMG9, SMIM12, SMPD4, SMU1,
SMYD2, SNAP23, SNAPC2, SNF8, SNIP1, SNRK, SNTB1, SNU13, SNX2, SNX5, SOCS2, SOCS3, SOCS7, SOX13, SPATA20, SPATS2L, SPC25, SPG21, SPN, SPOP, SPPL3, SPRED2, SPRING1, SPRTN, SPTSSB,
SRC, SRCIN1, SREK1IP1, SRI, SRPK1, SRPK2, SRRM1, SRRM4, SRSF6, SSBP1, SSRP1, ST8SIA4, STAG2, STARD4, STAT1, STIL, STK25, STMN1, STRAP, STRN4, SUCO, SUDS3, SUV39H2, SWSAP1, SYT6,
SYVN1, SZRD1, TAB2, TADA2B, TAF6, TAF7, TAGLN2, TASOR2, TATDN2, TBC1D16, TBCB, TCERG1, TCF4, TEAD3, TENM1, TERF2IP, TESK1, TEX10, TEX261, TFDP1, THBS1, TIGAR, TJP2, TK1, TKT,
TLE3, TLR3, TM7SF3, TMBIM4, TMBIM6, TMC2, TMED2, TMEM109, TMEM11, TMEM123, TMEM161A, TMEM171, TMEM222, TMEM248, TMEM267, TMEM33, TMEM39A, TMEM43, TMEM45A, TMEM54, TMEM64, TMTC2, TNFRSF10A, TNFRSF10D, TNFSF4,
TNRC6A, TOB1, TOLLIP, TOP2B, TPCN1, TPD52L1, TPM4, TPT1, TPX2, TRAF4, TRIAP1, TRIM4, TRIM59, TRIOBP, TRMT5, TRMT61A, TROAP, TRPC5OS, TSPAN13, TSPAN14, TTC31, TTC33, TTF2, TTI2, TTK,
TTLL4, TUBA1B, TUT1, TXLNG, TXN, TXNRD2, TYK2, TYW1, TYW1B, UBAP2, UBAP2L, UBB, UBE2D2, UBE2D3, UBE2L3, UBL7, UBN2, UBXN7, ULK3, USF3, USP1, USP13, USP30, USP36, USP6NL,
VAPA, VCF1, VPS29, VPS33A, VPS54, VWA1, VWDE, WASF2, WBP1L, WBP2, WDR44, WDR73, WDR75, WDR82, WDR90, WIPI2, WNT10A, WTAP, XPO6, YAP1, YKT6, YWHAH, YWHAQ, ZBTB10, ZBTB25,
ZBTB37, ZBTB46, ZBTB47, ZC3H13, ZDHHC11, ZDHHC18, ZDHHC6, ZEB1, ZER1, ZFP36L1, ZFP64, ZFYVE26, ZKSCAN1, ZMAT3, ZMIZ1, ZMIZ2, ZNF182, ZNF202, ZNF217, ZNF253, ZNF267, ZNF283, ZNF3, ZNF300, ZNF317,
ZNF37A, ZNF407, ZNF417, ZNF43, ZNF451, ZNF468, ZNF484, ZNF503, ZNF518A, ZNF518B, ZNF524, ZNF525, ZNF544, ZNF584, ZNF587B, ZNF613, ZNF614, ZNF675, ZNF710, ZNF717, ZNF737, ZNF740, ZNF800, ZNF804A, ZNF808,
ZNF843, ZNF845, ZNF92, ZNFX1, ZNRF3, ZSCAN12, ZSCAN26, ZW10, ZXDC

Targets supported by PAR-CLIP, qCLASH (7):
- CC2D1B (coiled-coil and C2 domain containing 1B)
- PABPC1 (poly(A) binding protein cytoplasmic 1)
- PPP1CC (protein phosphatase 1 catalytic subunit gamma)
- RHOB (ras homolog family member B)
- SDHA (succinate dehydrogenase complex flavoprotein subunit A)
- SSH1 (slingshot protein phosphatase 1)
- TMEM245 (transmembrane protein 245)

Targets supported by qCLASH (21):
- POGLUT3 (protein O-glucosyltransferase 3)
- ZFP36 (ZFP36 zinc finger CCCH-type)
- PTPN12 (protein tyrosine phosphatase non-receptor type 12)
- HSPA9 (heat shock protein family A (Hsp70) member 9)
- CNTNAP3 (contactin associated protein family member 3)
- MT-ATP8 (mitochondrially encoded ATP synthase 8)
- TNFRSF1A (TNF receptor superfamily member 1A)
- RRAS2 (RAS related 2)
- MT-ATP6 (mitochondrially encoded ATP synthase 6)
- CNTNAP3B (contactin associated protein family member 3B)
- H4C4 (H4 clustered histone 4)
- MRPL1 (mitochondrial ribosomal protein L1)
- TM9SF4 (transmembrane 9 superfamily member 4)
- MT-ND4 (mitochondrially encoded NADH dehydrogenase 4)
- TCEA1 (transcription elongation factor A1)
- DAW1 (dynein assembly factor with WD repeats 1)
- C5orf15 (chromosome 5 open reading frame 15)
- TMEM59 (transmembrane protein 59)
- RPL18A (ribosomal protein L18a)
- MT-CYB (mitochondrially encoded cytochrome b)
- NECTIN3 (nectin cell adhesion molecule 3)

Targets supported by qPCR (1):
- IL18 (interleukin 18)
